Compound: PD181792
Species: Homo sapiens
Database: Probes & Drugs

Targets (5):
- CA1 (carbonic anhydrase 1): biochemical pActivity 7.19
- CA12 (carbonic anhydrase 12): biochemical pActivity 8.11
- CA2 (carbonic anhydrase 2): biochemical pActivity 7.59
- CA9 (carbonic anhydrase 9): biochemical pActivity 7.49
- PTGS2 (prostaglandin-endoperoxide synthase 2): biochemical pActivity 5.52
